gingival fibromatosis
Homo sapiens, Alliance of Genome Resources disease annotations

A gingival overgrowth characterized by benign, slowly progressive, nonhemorrhagic, fibrous enlargement of the oral masticatory mucosa.

Identifier: DOID:0060466
Synonyms: fibromatosis gingivae; gingival fibromatoses; hereditary gingival fibromatosis; hereditary gingival hyperplasia
Parent terms: is a gingival overgrowth; is a Mouth Abnormalities
Child terms with annotated genes: gingival fibromatosis 1 (1); gingival fibromatosis 6 (1); gingival fibromatosis 5 (1)
Evidence codes: IDA direct assay

Associated genes (1):
- SOS1 (SOS Ras/Rac guanine nucleotide exchange factor 1): implicated, IDA PMID:11868160

Further genes annotated to more specific terms (2):
- REST (RE1 silencing transcription factor)
- ZNF862 (zinc finger protein 862)
